# abnormal embryo apposition

Organism: Mus musculus
Source: Mouse Genome Informatics, Mammalian Phenotype annotations of single-gene genotypes

any anomaly that prevents the initial positioning of the blastocyst trophoblast and uterine luminal epithelium causing the blastocyst to fail to orientate correctly along the uterine wall

Genes whose perturbation gives this phenotype (1):
- Lif (leukemia inhibitory factor): Lif<tm1Phb>/Lif<tm1Phb> PMID:10935540

Identifier: MP:0009665
Parent terms: is a abnormal embryo implantation
